ABplpapppp
Caenorhabditis elegans, WormBase anatomy annotations

embryonic cell

Identifier: WBbt:0006019
Parent terms: is a embryonic cell

Genes expressed here (8):
- egl-18 (Putative transcription factor egl-18): WBPaper00004833
- elt-6 (Transcription factor elt-6): WBPaper00004833
- hcp-3 (Histone H3-like centromeric protein hcp-3): uncertain, WBPaper00005281
- myrf-2 (Myelin regulatory factor homolog 2, N-terminal): WBPaper00040986
- nhr-2 (Nuclear hormone receptor family member nhr-2): uncertain, WBPaper00002779
- pal-1 (Homeobox protein pal-1): WBPaper00040986; WBPaper00004499
- pha-4 (Defective pharyngeal development protein 4): WBPaper00040986
- ten-1 (EGF-like domain-containing protein;Teneurin-1;Tox-GHH domain-containing protein): WBPaper00025239
